Organism: Homo sapiens
Source: Harmonizome dataset GeneRIF Biological Term Annotations
Set type: biological term
Association: gene-biological term associations from literature-supported statements describing functions of genes
Measurement: association by literature curation

Genes (32):
ABCA1, ABCB1, ABCG2, APOA1, APOE, CD28, CD82, CXCL12, CYP3A5, EDN1, FAS, GSK3B, HSPG2, IFNB1, IL15, IL2, IRF5, LACRT, MMP1, NES, PPID, PPP3R2, PTK2, RCAN1, S100A8,
S100A9, SLCO1B1, SLCO1B3, SOD1, TGFB1, TNFSF11, WNT5A

Gene set: cyclosporin
